Organism: Aspergillus nidulans FGSC A4
Source: Gene Ontology annotations
Aspect: biological process
Evidence codes: IEA electronic annotation

Genes annotated directly (1):
- rcoA (protein rcoA): involved in, IEA

Further genes annotated to more specific terms (2):
ANIA_00287, hulA

GO term: regulation of fatty acid biosynthetic process
Any process that modulates the frequency, rate or extent of the chemical reactions and pathways resulting in the formation of fatty acids, any of the aliphatic monocarboxylic acids that can be liberated by hydrolysis from naturally occurring fats and oils.
Identifier: GO:0042304
Synonyms: regulation of fatty acid anabolism; regulation of fatty acid biosynthesis; regulation of fatty acid formation; regulation of fatty acid synthesis
Parent terms: is a regulation of fatty acid metabolic process; is a regulation of lipid biosynthetic process
Regulates: regulates fatty acid biosynthetic process
Child terms with annotated genes: negative regulation of fatty acid biosynthetic process (1); positive regulation of fatty acid biosynthetic process (1)
